Organism: Dictyostelium discoideum
Source: Gene Ontology annotations
Aspect: molecular function
Evidence codes: IBA biological aspect of ancestor; IEA electronic annotation

Genes annotated directly: enables, IEA (6):
DDB_G0278161, DDB_G0281877, DDB_G0290253, DDB_G0292132, DDB_G0292830, nhe1

Genes annotated directly: enables, IBA (6):
DDB_G0285839 DDB_G0304561 DDB_G0287319 DDB_G0276625 DDB_G0277007 DDB_G0278631

Further genes annotated to more specific terms (6):
- mcfZ (mitochondrial substrate carrier family protein)
- DDB_G0270422 (hypothetical protein)
- DDB_G0278609 (hypothetical protein)
- ancA (ADP/ATP translocase)
- CAX1 (DUF307 family protein)
- DDB_G0286639 (hypothetical protein)

GO term: antiporter activity
Enables the active transport of a solute across a membrane by a mechanism whereby two or more species are transported in opposite directions in a tightly coupled process not directly linked to a form of energy other than chemiosmotic energy. The reaction is: solute A(out) + solute B(in) = solute A(in) + solute B(out).
Identifier: GO:0015297
Synonyms: countertransporter activity; exchange transporter activity; solute:solute antiporter activity
Parent terms: is a secondary active transmembrane transporter activity
Child terms with annotated genes: solute:inorganic anion antiporter activity (1); succinate:fumarate antiporter activity (1); ATP:ADP antiporter activity (1); metal cation:monoatomic cation antiporter activity (7)
